Muscarinic acetylcholine receptor M5 (CHRM5)
Therapeutic Target Database, successful target

Gene: CHRM5
Synonyms: CHRM5
Class: GPCR rhodopsin
Function: After binding acetylcholine, the AChR responds by an extensive change in conformation that affects all subunits and leads to opening of an ion-conducting channel across the plasma membrane.

Drugs by highest clinical status
Approved: Promazine (binder); Umeclidinium (modulator); Cimetropium bromide (modulator); Butylscopolamine (modulator); Trospium (antagonist); Pilocarpine (agonist); Choline alfoscerate (modulator); Anisotropine Methylbromide (binder); Bethanechol (agonist); Cyclopentolate (antagonist); Oxitropium bromide (modulator); Prifinium (modulator); Cryptenamine Acetates (modulator); Mepenzolate (antagonist); Oxyphencyclimine (binder); Flutropium bromide (modulator); Methantheline (antagonist); Belladonna (modulator); Flavoxate (antagonist); Homatropine Methylbromide (antagonist); Tridihexethyl (binder); Ispaghula (antagonist); Procyclidine (antagonist); Hyoscyamine (antagonist); Atropine (antagonist); Propiverine (antagonist); Mebeverine (antagonist); Emepronium (modulator); Anisodine (modulator); ACECLIDINE (inhibitor)
Approved (orphan drug): Pramiracetam (modulator)
Phase 3: L-651582 (modulator)
Phase 2b: OrM3 (antagonist)
Phase 2: GSK233705 (antagonist)
Phase 1: Dexpirronium (antagonist)
Withdrawn from market: Benactyzine (antagonist)
Discontinued in Phase 2: BMS-181168 (modulator); DDP-200 (modulator); FK-584 (modulator)
Discontinued in Phase 1: AM-831 (agonist)
Preclinical: Org-23366 (antagonist)
Terminated: RS 86 (agonist); SU-740 (modulator)
Investigative: CRTX-070 (modulator); BHT-3034 (modulator); VU0238429 (inhibitor); Recombinant botulinum toxin (modulator); alpha-conotoxin AuIB (antagonist); JWB-1-84-1 (modulator); Muscarine (agonist); alpha-conotoxin GI (antagonist); VU0119498 (inhibitor); Aprophen (antagonist); alpha-conotoxin PnIA (antagonist); NS1738 (blocker (channel blocker)); A-867744 (blocker (channel blocker)); [3H]cytisine (agonist); [125I]epibatidine (agonist); Cremastrine (inhibitor); Acetic acid 8-aza-bicyclo[3.2.1]oct-6-yl ester (inhibitor); GNF-PF-5618 (inhibitor); 1-Methyl-1-(4-pyrrolidin-1-yl-but-2-ynyl)-urea (inhibitor); 1'-Benzyl-3-phenyl-[3,4']bipiperidinyl-2,6-dione (inhibitor); 2,8-Dimethyl-1-oxa-8-aza-spiro[4.5]decan-3-one (inhibitor); FM1-10 (inhibitor); 3-Methyl-7-pyrrolidin-1-yl-hept-5-yn-2-one (inhibitor); 3-(3-benzylamino)-piperidin-2-one (inhibitor); BRL-55473 (inhibitor); 6-Dimethylamino-2-methyl-hex-4-ynal oxime (inhibitor); FM1-43 (inhibitor); 7-Pyrrolidin-1-yl-hept-5-yn-2-one (inhibitor); N-(4-Dimethylamino-but-2-ynyl)-N-methyl-acetamide (inhibitor); Benzoic acid 8-aza-bicyclo[3.2.1]oct-6-yl ester (inhibitor); PF-3409409 (inhibitor); SULFOARECOLINE (inhibitor); 3-Tetrazol-2-yl-1-aza-bicyclo[2.2.2]octane (inhibitor); 7-Dimethylamino-3-methyl-hept-5-yn-2-one (inhibitor); N-methoxyquinuclidine-3-carboximidoyl chloride (inhibitor); 7-Dimethylamino-hept-5-yn-2-one (inhibitor); 2-Methyl-6-pyrrolidin-1-yl-hex-4-ynal oxime (inhibitor); N-methoxyquinuclidine-3-carboximidoyl fluoride (inhibitor); FLUMEZAPINE (inhibitor); ISOLOXAPINE (inhibitor); ISOCLOZAPINE (inhibitor); 4-(4-butylpiperidin-1-yl)-1-o-tolylbutan-1-one (inhibitor)
